Organism: Homo sapiens
Source: Harmonizome dataset NURSA Protein Complexes
Set type: protein complex
Association: protein-protein complex associations by identification of protein in complex recovered using IP-MS
Measurement: protein complex by immuno-precipitation followed by mass spectrometry

Genes (143):
- ACTC1 (actin alpha cardiac muscle 1)
- ACTG1 (actin gamma 1)
- AHSA1 (activator of HSP90 ATPase activity 1)
- AIP (AHR interacting HSP90 co-chaperone)
- ANKRD34C (ankyrin repeat domain 34C)
- ANXA2 (annexin A2)
- ANXA7 (annexin A7)
- API5 (apoptosis inhibitor 5)
- ARFGAP2 (ARF GTPase activating protein 2)
- ATXN2L (ataxin 2 like)
- BAG6 (BAG cochaperone 6)
- CAPRIN1 (cell cycle associated protein 1)
- CCAR1 (cell division cycle and apoptosis regulator 1)
- CCT2 (chaperonin containing TCP1 subunit 2)
- CCT3 (chaperonin containing TCP1 subunit 3)
- CCT6A (chaperonin containing TCP1 subunit 6A)
- CEP85 (centrosomal protein 85)
- CERK (ceramide kinase)
- CKAP5 (cytoskeleton associated protein 5)
- CLASP1 (cytoplasmic linker associated protein 1)
- CNOT1 (CCR4-NOT transcription complex subunit 1)
- COBL (cordon-bleu WH2 repeat protein)
- COPZ1 (coat protein complex I subunit zeta 1)
- CPLANE2 (ciliogenesis and planar polarity effector complex subunit 2)
- CTNND1 (catenin delta 1)
- CYFIP2 (cytoplasmic FMR1 interacting protein 2)
- DCD (dermcidin)
- DDX17 (DEAD-box helicase 17)
- DDX39A (DExD-box helicase 39A)
- DDX3X (DEAD-box helicase 3 X-linked)
- DDX3Y (DEAD-box helicase 3 Y-linked)
- DDX41 (DEAD-box helicase 41)
- DDX5 (DEAD-box helicase 5)
- DIAPH1 (diaphanous related formin 1)
- DIAPH3 (diaphanous related formin 3)
- DSG1 (desmoglein 1)
- DSP (desmoplakin)
- EEF1A1 (eukaryotic translation elongation factor 1 alpha 1)
- EEF1A2 (eukaryotic translation elongation factor 1 alpha 2)
- EIF4A2 (eukaryotic translation initiation factor 4A2)
- EIF4A3 (eukaryotic translation initiation factor 4A3)
- EIF4G1 (eukaryotic translation initiation factor 4 gamma 1)
- EPRS1 (glutamyl-prolyl-tRNA synthetase 1)
- ETFDH (electron transfer flavoprotein dehydrogenase)
- EXOSC10 (exosome component 10)
- EXOSC4 (exosome component 4)
- FLG2 (filaggrin 2)
- GAPDH (glyceraldehyde-3-phosphate dehydrogenase)
- GAPVD1 (GTPase activating protein and VPS9 domains 1)
- GCN1 (GCN1 activator of EIF2AK4)
- GTF2I (general transcription factor IIi)
- H2AC8 (H2A clustered histone 8)
- HNRNPK (heterogeneous nuclear ribonucleoprotein K)
- HNRNPU (heterogeneous nuclear ribonucleoprotein U)
- HRNR (hornerin)
- HSP90AA1 (heat shock protein 90 alpha family class A member 1)
- HSP90AB1 (heat shock protein 90 alpha family class B member 1)
- HSPA1B (heat shock protein family A (Hsp70) member 1B)
- HSPA1L (heat shock protein family A (Hsp70) member 1 like)
- HSPA2 (heat shock protein family A (Hsp70) member 2)
- HSPA5 (heat shock protein family A (Hsp70) member 5)
- HSPA6 (heat shock protein family A (Hsp70) member 6)
- HSPA8 (heat shock protein family A (Hsp70) member 8)
- HSPB1 (heat shock protein family B (small) member 1)
- INF2 (inverted formin 2)
- IPO5 (importin 5)
- IQGAP1 (IQ motif containing GTPase activating protein 1)
- JUP (junction plakoglobin)
- KCTD15 (potassium channel tetramerization domain containing 15)
- KHDRBS1 (KH RNA binding domain containing, signal transduction associated 1)
- KIF14 (kinesin family member 14)
- KIRREL2 (kirre like nephrin family adhesion molecule 2)
- KPNA1 (karyopherin subunit alpha 1)
- LMNA (lamin A/C)
- LUC7L3 (LUC7 like 3 pre-mRNA splicing factor)
- LYZ (lysozyme)
- MAD1L1 (mitotic arrest deficient 1 like 1)
- MAGED2 (MAGE family member D2)
- MKI67 (marker of proliferation Ki-67)
- NACC1 (nucleus accumbens associated 1)
- NACC2 (NACC family member 2)
- NAT10 (N-acetyltransferase 10)
- NDRG3 (NDRG family member 3)
- NIBAN2 (niban apoptosis regulator 2)
- NIN (ninein)
- NOP2 (NOP2 nucleolar protein)
- NOVA1 (NOVA alternative splicing regulator 1)
- NPM1 (nucleophosmin 1)
- NUCLEOLIN (nucleolin multifunctional protein)
- NUMA1 (nuclear mitotic apparatus protein 1)
- PBRM1 (polybromo 1)
- PCBP1 (poly(rC) binding protein 1)
- PCBP2 (poly(rC) binding protein 2)
- PDCD10 (programmed cell death 10)
- PDCD6IP (programmed cell death 6 interacting protein)
- PDXDC1 (pyridoxal dependent decarboxylase domain containing 1)
- PHLDB1 (pleckstrin homology like domain family B member 1)
- POF1B (POF1B actin binding protein)
- PPP1CB (protein phosphatase 1 catalytic subunit beta)
- PPP1CC (protein phosphatase 1 catalytic subunit gamma)
- PPP1R12A (protein phosphatase 1 regulatory subunit 12A)
- PPP1R12B (protein phosphatase 1 regulatory subunit 12B)
- PPP1R12C (protein phosphatase 1 regulatory subunit 12C)
- PRMT1 (protein arginine methyltransferase 1)
- PRMT8 (protein arginine methyltransferase 8)
- PRPH (peripherin)
- PSMA5 (proteasome 20S subunit alpha 5)
- PTBP1 (polypyrimidine tract binding protein 1)
- RACGAP1 (Rac GTPase activating protein 1)
- RAVER1 (ribonucleoprotein, PTB binding 1)
- RBM25 (RNA binding motif protein 25)
- RFC2 (replication factor C subunit 2)
- RFC4 (replication factor C subunit 4)
- RFX3 (regulatory factor X3)
- RPL8 (ribosomal protein L8)
- RTN2 (reticulon 2)
- RUFY1 (RUN and FYVE domain containing 1)
- RUVBL2 (RuvB like AAA ATPase 2)
- SCN8A (sodium voltage-gated channel alpha subunit 8)
- SEC23A (SEC23 homolog A, COPII component)
- SEC24C (SEC24 homolog C, COPII component)
- SEC31A (SEC31 homolog A, COPII component)
- SEPTIN9 (septin 9)
- SPAG5 (sperm associated antigen 5)
- STAT3 (signal transducer and activator of transcription 3)
- TARDBP (TAR DNA binding protein)
- TFAP2A (transcription factor AP-2 alpha)
- TG (thyroglobulin)
- TLN1 (talin 1)
- TOP2A (DNA topoisomerase II alpha)
- TRAK2 (trafficking kinesin protein 2)
- TRIM28 (tripartite motif containing 28)
- TRIM39 (tripartite motif containing 39)
- TRIP13 (thyroid hormone receptor interactor 13)
- TUBA1B (tubulin alpha 1b)
- TUBA3E (tubulin alpha 3e)
- TUBB (tubulin beta class I)
- TUBB2A (tubulin beta 2A class IIa)
- TUBB4B (tubulin beta 4B class IVb)
- TUBB6 (tubulin beta 6 class V)
- TUBB7P (tubulin beta 7 pseudogene)
- UBAP2L (ubiquitin associated protein 2 like)
- USO1 (USO1 vesicle transport factor)

Gene list: BL1123 (RNF41)
